microRNA set: VPS18
Species: Homo sapiens
Database: miEAA, miRTarBase mature

microRNAs (44):
hsa-miR-500b-5p, hsa-miR-663a, hsa-miR-6125, hsa-miR-3196, hsa-miR-6816-5p, hsa-miR-1915-3p, hsa-miR-500a-5p, hsa-miR-744-5p, hsa-miR-508-3p, hsa-miR-4685-5p, hsa-miR-25-5p, hsa-miR-3615, hsa-miR-362-5p, hsa-miR-658, hsa-miR-3907, hsa-miR-6730-5p, hsa-miR-377-5p, hsa-miR-361-3p, hsa-miR-665, hsa-miR-455-3p, hsa-miR-6516-5p, hsa-miR-1307-3p, hsa-miR-3180, hsa-miR-18b-5p, hsa-miR-6837-5p,
hsa-miR-7110-3p, hsa-miR-18a-5p, hsa-miR-6807-5p, hsa-miR-6499-3p, hsa-miR-6764-5p, hsa-miR-6817-3p, hsa-miR-7854-3p, hsa-miR-516a-5p, hsa-miR-4735-3p, hsa-miR-6873-3p, hsa-miR-6787-5p, hsa-miR-1908-5p, hsa-miR-615-3p, hsa-miR-3180-3p, hsa-miR-155-5p, hsa-miR-6086, hsa-miR-3918, hsa-miR-3159, hsa-miR-324-3p
